Compartment syndrome
Homo sapiens, Enrichr library Jensen DISEASES

Set type: genes associated with a disease
Resource: http://diseases.jensenlab.org/

Genes (9):
- KANTR (KANTR integral membrane protein)
- ERGIC1 (endoplasmic reticulum-golgi intermediate compartment 1)
- BNIP1 (BCL2 interacting protein 1)
- HELLS (helicase, lymphoid specific)
- PPP6R2 (protein phosphatase 6 regulatory subunit 2)
- MB (myoglobin)
- ABRA (actin binding Rho activating protein)
- PIK3C2A (phosphatidylinositol-4-phosphate 3-kinase catalytic subunit type 2 alpha)
- DNAI3 (dynein axonemal intermediate chain 3)
